# EEF2K (eukaryotic elongation factor 2 kinase)

Organism: Homo sapiens
Source: PTMsigDB
Category: kinase substrate sites from in vitro kinase-to-phosphosite screens

Substrates and sites (24):
- FUBP1 (far upstream element binding protein 1): S52; T51
- TUFM (Tu translation elongation factor, mitochondrial): T107
- RUVBL2 (RuvB like AAA ATPase 2): T3; T7
- RPS7 (ribosomal protein S7): S4
- SHTN1 (shootin 1): S473
- RPL8 (ribosomal protein L8): T143
- ALDOA (aldolase, fructose-bisphosphate A): S17
- FXR2 (FMR1 autosomal homolog 2): S542
- SUB1 (SUB1 regulator of transcription): S19
- XRCC5 (X-ray repair cross complementing 5): T563
- LMO7 (LIM domain 7): T354
- GIGYF2 (GRB10 interacting GYF protein 2): T188
- EEF2K (eukaryotic elongation factor 2 kinase): S500; S445; S72; S74; S78
- ACTR2 (actin related protein 2): S62
- PDCD4 (programmed cell death 4): S49
- BTF3 (basic transcription factor 3): S201
- EDF1 (endothelial differentiation related factor 1): T10
- HNRNPUL1 (heterogeneous nuclear ribonucleoprotein U like 1): S398
- HSPB1 (heat shock protein family B (small) member 1): T180
- HSPA5 (heat shock protein family A (Hsp70) member 5): T648
- VIM (vimentin): T436
- THRAP3 (thyroid hormone receptor associated protein 3): S232
- HSP90AB1 (heat shock protein 90 alpha family class B member 1): T637
- MYH9 (myosin heavy chain 9): S1713
